Organism: Homo sapiens
Source: DISEASES (Jensen lab), knowledge channel; confidence from 1 to 5

Genes annotated directly (1):
- PMM2 (phosphomannomutase 2): confidence 5, MedlinePlus

Term: congenital disorder of glycosylation Ia
A congenital disorder of glycosylation I that is characterized by a severe encephalopathy with axial hypotonia, abnormal eye movement, pronounced psychomotor retardation, peripheral neuropathy, cerebellar hypoplasia, and retinitis pigmentosa and has material basis in homozygous or compound heterozygous mutation in the gene encoding phosphomannomutase-2 on chromosome 16p13.
Identifier: DOID:0080552
Synonyms: carbohydrate-deficient glycoprotein syndrome type 1A; carbohydrate-deficient glycoprotein syndrome type Ia; CDG1A; CDG Ia; CDGIa; congenital disorder of glycosylation 1a
Parent terms: is a congenital disorder of glycosylation type I; is a autosomal recessive disease
